ZNF583 (zinc finger protein 583)
Homo sapiens, ChEA3 tissue library, skin

Content: genes co-expressed with the factor in samples of this tissue

Co-expressed genes (300):
PTGES3L, CCDC198, TCF23, SLC26A8, NLRP12, RP11-58E21.1, FCAR, ZNF556, MORN3, MRPS17P1, ZNF665, SPMIP5, NPFFR1, AC016712.1, ADGRD2, PRR19, SAG, HAMP, SCAI, PSPN, CTRC, FRRS1L, BCL2L15, CYP1A2, HMGB1P39,
MSANTD1, CRX, DGKB, SMIM31, SPIB, ZNF713, OR51E2, CTD-2521M24.4, RP11-1016B18.1, CA5A, KCNK3, ZNF383, ART4, BEND2, CEACAM22P, AC074019.2, PDCD6IPP2, ABHD1, FFAR4, CFAP97D1, RP11-809N15.3, SCIMP, TSLIG3C, CTC-281F24.3, SYT5,
WDR31, RP5-1000K24.2, KIR3DX1, C5AR2, MEFV, ATP1A4, AC110926.4, YWHAQP5, CD300LG, RP11-1348G14.1, ZNF382, CATSPERG, ZIM3, AC073065.3, ANKRD62, CYP3A43, GEMIN6, MOBP, PTCHD1, RP11-566K19.12, ZNF169, ZNF785, ASB18, LRRD1, PRR27,
ZBTB8B, RP11-169L17.3, CMB9-22P13.1, RP11-44F14.1, MTFMT, ACBD7, SVOP, SLC36A2, RP11-586D19.1, ST18, PDZD7, KBTBD12, TERB1, PDE4C, GPR82, PPP5D1P, LINC03042, CLNK, MYT1L, ZNF829, RP11-307A17.2, RP11-229P13.2, AP006285.1, AP006285.2, ZNF774,
ZNF554, NCMAP, TMEM266, AKAP5, ZNF843, SLC28A2, TMEM213, ZNF793, TMEM145, BNIP3P28, AC156455.2, TMEM105, USHBP1, WNT9B, DAND5, RBM22P2, TPTE2P2, RP11-77H9.1, SULT2A1, HDIP1, NMNAT1, CHRNA7, TLR10, DACT3, RP11-270M14.1,
CHST6, ZNF674, ELOCP33, RP11-15G8.1, ATP6V0D2, PLEKHD1, CABP4, C2orf81, TRIM58, MDS2, IZUMO2, AARD, P2RX5-TAX1BP3, GRM6, AL354828.1, STMND1, FAM9C, A1BG, FAM221A, TRPM6, RHBG, KLHL35, KLB, FAM153CP, RP11-339B9.1,
CCDC62, CTCFL, CYP17A1, STRC, RP11-583F2.1, FAM186A, RPS6P20, SCN3B, AAMDC, SLC11A1, GP2, C2orf92, AGXT, NDST3, VENTXP4, CIBAR1P2, NUGGC, OLA1P2, CTC-539A10.7, CDC20B, LRRC74B, RP11-346I3.2, HAP1, APOC1P1, HCAR1,
RP11-804M7.1, ZKSCAN3, IYD, FCRL2, POLN, DIRAS2, ZNF660, AC009967.3, C1orf167, AGBL4, SLC13A5, ZNF716, NKAP, RPLP0P2, LILRA2, WBP2NL, IZUMO1, SLC19A3, RP11-153I24.5, F2RL3, DHODH, LYRM7, MTND4P30, KCNG4, FAM227A,
UPB1, TBXA2R, TLCD3B, LGSN, RP11-483G21.3, NAP1L6P, FBXL18, NR5A2, SLC19A4P, ZIK1P1, NEK5, HMGB1P8, LRRC57, VSIG1, ABCC6, CDH7, TMEM78, TTC16, KIF6, SV2C, EXD1, RP11-597G23.1, FAM74A4, RP11-551L14.4, ZNF620,
RASGRP3, AP4S1, AC063976.7, DFFB, CATIP, IL12RB1, RP1-217P22.2, PLA2G2C, RP11-124D2.7, MTCO1P25, AC005281.1, ONECUT3, ADAM29, MYCBPAP, CTB-134H23.3, CEP76, SRARP, TMEM130, ZNF599, KCNE1, RP11-286N22.8, GABPB2, MRO, PKD1L2, SLAMF6,
ETFBKMT, RP11-52B19.10, TRIM73, SNTG1, DNAJC5B, ARL11, CFAP92, GABRG3, CTD-2026D20.3, TMPRSS12, TAF1L, AC111200.2, RIMS2, FAM9B, KLF2P4, RP11-624J6.2, PMCHL1, AL354828.2, MPIG6B, LILRB1, ZNF835, NR1I3, CCNB3P1, PDE6A, SLC36A3,
ZNF396, INGX, SLC52A1, Z97634.3, AC005176.2, OTUD6A, PCDHGA8, RP11-333E13.4, CASP16P, BCL2L14, NMUR1, MKRN9P, CFAP74, ZSWIM7, RP11-266L9.1, MISO1, SSTR2, SLC5A5, DRAXIN, GFI1B, AK9, PTGR2, LRRC25, EFCAB11, PNLIPRP1
